# GOBP_NEGATIVE_REGULATION_OF_T_CELL_PROLIFERATION

Organism: Mus musculus
Source: MSigDB 2026.2.Mm, GO biological process

negative regulation of T cell proliferation

Members (72):
Arg1, Arg2, Bmp4, Btla, Btn2a2, Casp3, Cblb, Cd24a, Cd274, Cd276, Cd44, Cdkn2a, Ceacam1, Cebpb, Clec4g, Crtam, Ctla4, Dlg1, Dlg5, Erbb2, Foxj1, Foxp3, Glmn, Gnrh1, Gpnmb,
H2-Aa, Havcr2, Ido1, Ihh, Il20rb, Il2ra, Il4i1, Itch, Laptm5, Lgals9, Lrrc32, Mad1l1, Marchf7, Ndfip1, Pawr, Pdcd1lg2, Pde5a, Peli1, Pla2g2d, Pla2g2f, Pla2g5, Prkar1a, Prnp, Ptpn11, Ptpn6,
Rc3h1, Ripor2, Scgb1a1, Scrib, Sdc4, Sftpd, Shh, Slc4a2, Slfn1, Spn, Tarm1, Tgfb1, Tmem131l, Tnfrsf14, Tnfrsf21, Twsg1, Vsig4, Vsir, Vtcn1, Xcl1, Zbtb7b, Zc3h12d

Exact source: GO:0042130
